btrc
Homo sapiens, Harmonizome dataset GeneRIF Biological Term Annotations

beta-transducin repeat containing E3 ubiquitin protein ligase. This gene encodes a member of the F-box protein family which is characterized by an approximately 40 amino acid motif, the F-box. The F-box proteins constitute one of the four subunits of ubiquitin protein ligase complex called SCFs (SKP1-cullin-F-box), which function in phosphorylation-dependent ubiquitination. The F-box proteins are divided into 3 classes: Fbws containing WD-40 domains, Fbls containing leucine-rich repeats, and Fbxs containing either different protein-protein interaction modules or no recognizable motifs. The protein encoded by this gene belongs to the Fbws class; in addition to an F-box, this protein contains multiple WD-40 repeats. The encoded protein mediates degradation of CD4 via its interaction with HIV-1 Vpu. It has also been shown to ubiquitinate phosphorylated NFKBIA (nuclear factor of kappa light polypeptide gene enhancer in B-cells inhibitor, alpha), targeting it for degradation and thus activating nuclear factor kappa-B. Alternatively spliced transcript variants have been described. A related pseudogene exists in chromosome 6. [provided by RefSeq, Mar 2012] (NCBI Entrez Gene Database, 8945)

Set type: biological term
Association: gene-biological term associations from literature-supported statements describing functions of genes
Measurement: association by literature curation

Genes (4):
- CTNNBIP1 (catenin beta interacting protein 1)
- APC (APC regulator of Wnt signaling pathway)
- CTNNB1 (catenin beta 1)
- BTRC (beta-transducin repeat containing E3 ubiquitin protein ligase)
